Organism: Schizosaccharomyces pombe
Source: Gene Ontology annotations
Aspect: biological process
Evidence codes: IBA biological aspect of ancestor

Genes annotated directly (2):
- pmr1: involved in, IBA
- pdt1 (Nramp family Mn(2+) transporter): involved in, IBA

Further genes annotated to more specific terms (3):
gdt1 gdt2 pcl1

GO term: manganese ion transport
The directed movement of manganese (Mn) ions into, out of or within a cell, or between cells, by means of some agent such as a transporter or pore.
Identifier: GO:0006828
Parent terms: is a transition metal ion transport
Child terms with annotated genes: manganese ion transmembrane transport (5)
